single-stranded RNA binding (GO:0003727)
Rattus norvegicus, miEAA, GO Annotations indirect mature

microRNAs (1):
rno-miR-141-3p
